Disease: Intestinal Helminthiasis
Species: Rattus norvegicus
Database: Rat Genome Database disease ontology annotations
Identifier: DOID:9001455
Parent terms: is a parasitic helminthiasis infectious disease; is a Parasitic Intestinal Diseases
Child terms with annotated genes: angiostrongyliasis (6); strongyloidiasis (2)
Evidence codes: ISO sequence orthology

Genes annotated directly (3):
- Ifng (interferon gamma): ISO PMID:29950724
- Nfkb1 (nuclear factor kappa B subunit 1): disease progression, ISO PMID:12370384
- Nfkb2 (nuclear factor kappa B subunit 2): treatment, ISO PMID:12370384

Further genes annotated to more specific terms (7):
- Il18 (interleukin 18)
- Il1rl1 (interleukin 1 receptor-like 1)
- Il33 (interleukin 33)
- Il5 (interleukin 5)
- Mag (myelin-associated glycoprotein)
- Mbp (myelin basic protein)
- Mobp (myelin-associated oligodendrocyte basic protein)
